Disease: Takenouchi-Kosaki syndrome
Species: Homo sapiens
Database: GenCC gene-disease validity submissions
Identifier: MONDO:0014757

Genes (1):
- CDC42 (cell division cycle 42): strong (autosomal dominant, Ambry Genetics); definitive (autosomal dominant, ClinGen) PMID:8643625 PMID:16510873; strong (autosomal dominant, Labcorp Genetics (formerly Invitae)) PMID:106211 PMID:26386261; definitive (autosomal dominant, G2P) PMID:26386261 PMID:26708094; 1 more
